Organism: Homo sapiens
Source: Enrichr library DisGeNET
Set type: genes associated with a disease
Resource: https://www.disgenet.org

Genes (11):
- IL13 (interleukin 13)
- IL4 (interleukin 4)
- IL18 (interleukin 18)
- IL10 (interleukin 10)
- MS4A2 (membrane spanning 4-domains A2)
- TNF (tumor necrosis factor)
- FCER2 (Fc epsilon receptor II)
- IL4R (interleukin 4 receptor)
- PLA2G7 (phospholipase A2 group VII)
- IL33 (interleukin 33)
- CD14 (CD14 molecule)

Gene set: Immediate hypersensitivity
